Gene list: Medial vestibular nucleus
Species: Mus musculus (genes given as human orthologs)
Database: Harmonizome dataset Allen Brain Atlas Adult Mouse Brain Tissue Gene Expression Profiles
Description: The one of the four vestibular nuclei on each side of the medulla oblongata that sends ascending fibers to the oculomotor and trochlear nuclei in the cerebrum on the opposite side of the brain and sends descending fibers down both sides of the spinal cord to synapse with motor neurons of the ventral roots. (BRENDA Tissue and Enzyme Source Ontology, BTO_0004371)
Set type: tissue
Association: gene-tissue associations by differential expression of gene across tissues
Measurement: gene expression by in situ hybridization

High expression (411):
KCNJ13 OGDH NDUFAF7 TRPM7 AQP1 PRKDC IGSF23 ADH1C AZGP1 PGK1 PM20D1 ATG3 CST3 PRR32 DCAF11 GPX2 JAK3 PCOLCE2 LAMB1 MAP2K7 MKKS LGALS2 APOO LRPPRC CSGALNACT2
IDH3B TMEM61 FNDC5 PLEKHM2 ASB14 CLPTM1 ST6GALNAC2 LIMD1 STARD9 LRRC52 SRP68 GLB1L3 DMAC2 HADHB NT5C3B SLC25A39 UQCR10 OGDHL CHCHD10 TRAPPC8 GAN ATP13A2 SLC35D2 MGMT LEMD3
TCAIM INMT ITPKB GAS2L1 EIF3J OSGIN2 SLC23A2 RECQL4 MISO1 NEK9 RABEP1 ALDH2 DDX1 ODR4 SOSTDC1 METTL15 SGK1 TYMP C4orf51 SLC24A5 SF3B2 GGA3 CIAPIN1 KL ANKRD34B
CA5A TMX2 MIX23 ACY3 TC2N CYP7A1 STEAP1 SLC25A17 FOXA3 MAST2 LRRC47 CTSV ALDH5A1 SDHB KRT18 IGFBP2 LIN52 FOXR1 SUSD1 TTR TBC1D9 EMB SLC4A5 ACAD8 SRSF9
DDX59 VAMP8 DYNLT3 DCUN1D1 AUH RPS27A IBTK ENPP4 OAT PPA1 HAGHL ABHD2 ELOVL7 NFE2L1 MAP1LC3B TMEM72 ABCA13 MAP1LC3A MDH1 CLDN1 EZR COG7 PRPF18 SLC16A1 ZNF106
ZNF704 VAT1L ZNRF4 RIT2 CFLAR PCDH9 GAS6 NELFB BICD1 USP20 PHOX2A DPYSL2 HMOX1 CS NUCB1 SUDS3 FZD4 NDUFAF5 PTPRC LIPT2 SLC19A1 CYP2S1 RABGAP1 ADPRH SCAPER
MRPL34 RAVER1 SOD3 STRA6 NDUFA9 CEPT1 NAGLU EEF1A1 PARG IZUMO1 RP1 DESI2 NDUFB10 CCDC174 MSH3 ATP11C MSGN1 RIDA DDX52 THOC5 NPM3 DDX49 BOD1L1 ZFP69 GLS2
SLC31A1 RPP14 CSRP2 SMIM23 MIMS1 GAL3ST2 WARS1 TBC1D15 AARD PLEKHG3 ALDH7A1 HSP90B1 NSRP1 MRPS10 ZBTB49 COX7B ITGB2 TMEM237 IFNLR1 FAU RASSF4 MAP3K4 S1PR3 LAMTOR2 HYAL2
PHKG2 CAB39L RNF217 KLF1 PHB1 HSPA4L LMNTD2 ZCWPW2 SNAP23 NDUFA3 OR6F1 DIO1 PKD2L1 ATAD3A ELAVL1 ZKSCAN5 SCARF2 IPO4 ACAA2 PSMC1 SAE1 SLC25A3 MOB4 COG5 GPBP1L1
BABAM1 MARK1 NDUFS3 F5 TGFB2 CEP164 PNPO DBH FKBP2 PSMF1 RABAC1 GPATCH11 DSTYK ABCA4 AK8 STIP1 MIER3 KLB CYP2C18 BOLA1 ATP5F1C MGAT4B ISCA2 ATP5PO NICN1
DIP2C WASHC5 GPR75 ACE NOX1 REL PLEKHH2 MFRP PDZD7 FXYD1 ABRAXAS2 COL8A1 COL11A2 CCT3 FOXO4 RPL28 GADD45GIP1 DSG3 CLN8 SH2D3C GNAI3 TTLL7 EOGT TMTC3 TRMT2B
TPT1 TMEM252 GRSF1 CLDN2 C16orf90 SV2A SERPINF1 TAFAZZIN AHCYL2 PLBD2 ATP5MG FAM81B ANKS1A INHBA TRIM66 PRKAR2A UCP3 MMUT APOL2 GLRX3 ADAMTSL4 PRMT9 FOLR1 SEMA3B NDUFB8
MRS2 PPP2R3C NDUFA10 PLCL1 ACBD5 NDUFA5 PPTC7 KIF9 SEC23A IPO8 UHMK1 PMEPA1 KDM5D AGO1 MLF1 SCGB3A1 CDV3 EXOC3L1 DHX37 FAM135A LRRC71 SRP19 MS4A5 ZBTB4 CRISP1
CCDC61 PDPN MFN2 ETFA CLUH SLC35H1 KPNB1 BICD2 ZNF112 PPIB TTC38 ZNF398 SLC22A17 BBOF1 DEXI ESRRG CGNL1 TMEM192 PIP5KL1 KIFC3 ACBD4 MVB12A FBXO7 CHCHD7 OTC
MAVS PCDHB1 ZNF142 MUL1 MON1A GTF2F1 SLC10A6 CLEC4D TCN2 SARAF FASTKD2 TMEM253 GOLGB1 ING1 KRT34 GTF2E1 EIF3H LAMA1 VSIG10 LY6G5B TSPAN12 ZNF329 ACACB UBE2U C16orf86
AKR1B1 FANCM DOCK11 NDUFS8 BLOC1S5 UBE2D2 RNF212 TRIM7 RPS17 TMEM176B FBXO33 TRAT1 MMEL1 WDR35 RTRAF CDR2 NDUFB5 CAPN15 ACAD9 SLC6A2 NSDHL CABP7 AK3 TUBB1 CANX
ATP5MK DNAJA2 KLHL9 MECR DGLUCY OR8D4 PGCKA1 WDR73 COL8A2 TYW3 TP53INP2

Low expression (263):
BSPRY, RNF2, LHX2, EPN2, KLK12, TMEM144, RAD54B, ARG1, OR10S1, SMC4, CDK19, VAX1, IL18R1, ZSCAN20, OR2T8, MIMS2, EXTL3, GTF2E2, XRCC2, KLHL10, FIGLA, TSPAN14, FGG, TTC8, MISP,
RAD51AP1, RPAP2, RNPC3, CRLS1, DAB1, CYRIA, THAP1, RAMP1, VSIR, HOXC12, CNGA1, MGAT1, LHX6, RHEBL1, PLXNC1, P2RX7, ACTL9, CDCA5, LRRC40, BTBD3, DHFR, ADA, GRHL1, LIPG, ZSWIM1,
CAV3, FAM180A, SPINDOC, EIF3M, SERPINB13, FREY1, PLB1, METTL22, SERPINI2, PELI1, CCIN, OR8H1, ACO1, RORB, PCDHGA12, NXNL1, UCMA, S100G, SLC14A2, ZSWIM3, SLC16A11, CDH16, CCSAP, DPF1, SMC5,
CRY2, MANSC4, BNC1, GRPR, CD5, ARG2, UNG, AUP1, SIRPB1, GABRA4, EVA1C, AADAT, SLC66A1, CARD11, FCER2, ARPP21, AIPL1, P3H3, APPBP2, BCL11B, POU2F1, MAJIN, TBC1D16, DOK3, POU4F3,
NOP16, RASSF1, SH3BP2, EIF4EBP2, GABRP, LRRC42, EEPD1, MYO1G, PLA2G15, HS3ST1, CDKL5, SLC38A11, KLK10, SRPX, SHTN1, ETV4, PAH, ACSF3, P2RX1, XPO1, TBC1D10A, CDCA3, PPP1R9B, CPT1C, MAN1C1,
TGFB1I1, SSTR1, NARS2, FUBP1, C3AR1, SEMA4D, LSM11, MBL2, SEBOX, SPINK1, LECT2, DSG1, PLPPR5, TOP2A, GLOD5, CBX2, SYPL2, MOV10, AGER, CLDN18, ZPR1, OR10P1, KNG1, SDS, MFAP2,
NCAPH, DEPDC1B, CDH4, EXOC3L4, THBS4, NME3, PRSS23, ARSI, PAN3, PLA2G3, GSC2, LYZL1, RP1L1, LIF, SYTL4, ICAM2, ZNF22, CD300C, DKKL1, TENM4, BDKRB1, HIP1, XRCC4, GALNT18, CDC25C,
JPH4, SLC22A1, SLC17A4, ASIC4, LIX1, PFAS, RFX7, CSN3, ABHD16A, UHRF1, TLCD4, PACRGL, TGM4, CCNB3, AMBN, DTD2, PRMT2IP, SPATA2L, METAP2, NEUROD4, KRAS, PRRT4, RNF180, E2F1, SNRNP70,
SFXN1, BANP, LITAF, SERPINA10, GOLGA7, LRRC25, POLR2C, SLC35A4, PHTF2, GTF2F2, DDX39B, NUPR1, NR4A1, CHST4, ETS2, FEM1A, GSC, CCDC59, FBLIM1, VSIG10L, TMEM39B, C1D, F2RL1, CD38, FANCD2,
SERPINA1, NUP58, C1orf56, POLR3H, TSPYL1, YY1, CCDC77, PTH2R, NEMP1, RNF144B, PRKAR2B, IL36A, USP21, LAP3, MUC13, KISS1, TCEAL7, MICAL2, CASP4, ITGB7, IL17B, SRPX2, RAB27A, VPS37C, PHF21B,
RCAN1, ULK3, PRSS16, PPWD1, MUC15, SEC22A, CGA, EMC3, SUSD5, SLTM, PKDREJ, POF1B, IL2RB
